Set: signal recognition particle, endoplasmic reticulum targeting
Species: Homo sapiens
Database: Harmonizome dataset COMPARTMENTS Text-mining Protein Localization Evidence Scores
Description: A ribonucleoprotein particle of 325 kDa composed of a 7S (300 nucleotide) RNA molecule and a complex of six different polypeptides. This binds both to the N-terminal signal peptide for proteins destined for the endoplasmic reticulum as they emerge from the large ribosomal subunit and also to the ribosome. This binding arrests further translation thereby preventing the proteins from being released into the cytosol. The SRP-ribosome complex then diffuses to the endoplasmic reticulum where it is bound to the signal recognition particle receptor, which allows resumption of protein synthesis and facilitates the passage of the growing polypeptide chain through the translocon. Through a process involving GTP hydrolysis, the SRP-SRP receptor complex dissociates and SRP returns to the cytosol. Of the six polypeptides of SRP the 54 kDa subunit (SRP54) is the central player. It contains an N-terminal GTPase domain and a C-terminal domain that binds directly to the signal peptide and the SRP RNA. Examples of this component are found in Mus musculus, Saccharomyces cerevisiae and Arabidopsis thaliana. (Gene Ontology, GO_0005786)
Set type: cellular component
Association: protein-cellular component associations from automated text-mining of biomedical literature
Measurement: association by text-mining

Genes (107):
- SRP54 (signal recognition particle 54)
- SRP19 (signal recognition particle 19)
- SRP72 (signal recognition particle 72)
- MMP8 (matrix metallopeptidase 8)
- SRP9 (signal recognition particle 9)
- SRP9P1 (signal recognition particle 9 pseudogene 1)
- KPNA3 (karyopherin subunit alpha 3)
- SRP68 (signal recognition particle 68)
- SRP14 (signal recognition particle 14)
- KPNA1 (karyopherin subunit alpha 1)
- SRPRA (SRP receptor subunit alpha)
- EVC (EvC ciliary complex subunit 1)
- SERPINF2 (serpin family F member 2)
- KPNA5 (karyopherin subunit alpha 5)
- PAPOLG (poly(A) polymerase gamma)
- PAAF1 (proteasomal ATPase associated factor 1)
- EVC2 (EvC ciliary complex subunit 2)
- DHRS7C (dehydrogenase/reductase 7C)
- SLC43A1 (solute carrier family 43 member 1)
- IFT80 (intraflagellar transport 80)
- TNFRSF11B (TNF receptor superfamily member 11b)
- DYNC2H1 (dynein cytoplasmic 2 heavy chain 1)
- RALA (RAS like proto-oncogene A)
- NEK1 (NIMA related kinase 1)
- CLK3 (CDC like kinase 3)
- TNFSF11 (TNF superfamily member 11)
- TTC21B (tetratricopeptide repeat domain 21B)
- PMS1 (PMS1 homolog 1, mismatch repair system component)
- WDR35 (WD repeat domain 35)
- NT5M (5',3'-nucleotidase, mitochondrial)
- HSPB1 (heat shock protein family B (small) member 1)
- RO60 (Ro60, Y RNA binding protein)
- SOX21 (SRY-box transcription factor 21)
- RDH12 (retinol dehydrogenase 12)
- SEC61A1 (SEC61 translocon subunit alpha 1)
- IL1B (interleukin 1 beta)
- GET3 (guided entry of tail-anchored proteins factor 3, ATPase)
- TRIM24 (tripartite motif containing 24)
- DEFB103A (defensin beta 103A)
- CRP (C-reactive protein)
- CERKL (CERK like autophagy regulator)
- AARS1 (alanyl-tRNA synthetase 1)
- SLPI (secretory leukocyte peptidase inhibitor)
- DEFB103B (defensin beta 103B)
- LARP6 (La ribonucleoprotein 6, translational regulator)
- TRIM21 (tripartite motif containing 21)
- UCN2 (urocortin 2)
- WRAP73 (WD repeat containing, antisense to TP73)
- MFRP (membrane frizzled-related protein)
- MOCS2 (molybdenum cofactor synthesis 2)
- KCNK6 (potassium two pore domain channel subfamily K member 6)
- WDR19 (WD repeat domain 19)
- OSM (oncostatin M)
- HLA-DQA2 (major histocompatibility complex, class II, DQ alpha 2)
- NDP (norrin cystine knot growth factor NDP)
- BTF3 (basic transcription factor 3)
- HLA-DQA1 (major histocompatibility complex, class II, DQ alpha 1)
- SRA1 (steroid receptor RNA activator 1)
- MKKS (MKKS centrosomal shuttling protein)
- SRSF9 (serine and arginine rich splicing factor 9)
- KMO (kynurenine 3-monooxygenase)
- MMP1 (matrix metallopeptidase 1)
- CYB5A (cytochrome b5 type A)
- CRYAB (crystallin alpha B)
- CRHR1 (corticotropin releasing hormone receptor 1)
- SRSF5 (serine and arginine rich splicing factor 5)
- STX2 (syntaxin 2)
- SEMG1 (semenogelin 1)
- IL17A (interleukin 17A)
- HARS1 (histidyl-tRNA synthetase 1)
- PRSS21 (serine protease 21)
- EEF1A1 (eukaryotic translation elongation factor 1 alpha 1)
- CXCL8 (C-X-C motif chemokine ligand 8)
- DCPS (decapping enzyme, scavenger)
- SEC62 (SEC62 preprotein translocation factor)
- SNRNP70 (small nuclear ribonucleoprotein U1 subunit 70)
- TNF (tumor necrosis factor)
- INVS (inversin)
- CRHR2 (corticotropin releasing hormone receptor 2)
- MANF (mesencephalic astrocyte derived neurotrophic factor)
- SRSF3 (serine and arginine rich splicing factor 3)
- RPS15 (ribosomal protein S15)
- IBSP (integrin binding sialoprotein)
- RPS5 (ribosomal protein S5)
- TENT4A (terminal nucleotidyltransferase 4A)
- PTGS2 (prostaglandin-endoperoxide synthase 2)
- SH3BP5 (SH3 domain binding protein 5)
- LBP (lipopolysaccharide binding protein)
- TGM4 (transglutaminase 4)
- LIFR (LIF receptor subunit alpha)
- SNAPIN (SNAP associated protein)
- RPN1 (ribophorin I)
- EIF5A (eukaryotic translation initiation factor 5A)
- IFT122 (intraflagellar transport 122)
- RAB40AL (RAB40A like)
- TNFRSF11A (TNF receptor superfamily member 11a)
- RHCE (Rh blood group CcEe antigens)
- SPP1 (secreted phosphoprotein 1)
- FDXR (ferredoxin reductase)
- HOXA9 (homeobox A9)
- TIMM44 (translocase of inner mitochondrial membrane 44)
- TIMP1 (TIMP metallopeptidase inhibitor 1)
- STX1A (syntaxin 1A)
- PMS2 (PMS1 homolog 2, mismatch repair system component)
- PLAT (plasminogen activator, tissue type)
- TPP1 (tripeptidyl peptidase 1)
- STC1 (stanniocalcin 1)
